Organism: Homo sapiens
Source: DSigDB
Evidence: approved drug, PubChem bioassay activity

Targets (2):
- SLC6A4 (solute carrier family 6 member 4): IC50 0.022 uM; IC50 0.1 uM; IC50 3.5 uM
- SLC6A2 (solute carrier family 6 member 2): IC50 0.041 uM; IC50 5.5 uM

Compound: Milnacipran
